# 3-hydroxyisobutyrate dehydrogenase activity

Organism: Sus scrofa
Source: Gene Ontology annotations
Aspect: molecular function
Evidence codes: IBA biological aspect of ancestor; IEA electronic annotation

Catalysis of the reaction: 3-hydroxy-2-methylpropanoate + NAD+ = 2-methyl-3-oxopropanoate + NADH + H+.

Genes annotated directly (1):
- HIBADH (3-hydroxyisobutyrate dehydrogenase): enables, IEA; IBA

Identifier: GO:0008442
Parent terms: is a oxidoreductase activity, acting on the CH-OH group of donors, NAD or NADP as acceptor
